RISC complex binding
Rattus norvegicus, Gene Ontology annotations

Binding to a RISC complex.

Identifier: GO:1905172
Synonyms: RNA-induced silencing complex binding
Parent terms: is a ribonucleoprotein complex binding
Aspect: molecular function
Evidence codes: IDA direct assay; IEA electronic annotation; ISO sequence orthology

Genes annotated directly (6):
- Ago2 (argonaute RISC catalytic component 2): enables, IDA PMID:30404558
- Csde1 (cold shock domain containing E1): enables, IEA; ISO
- Dhx9 (DExH-box helicase 9): enables, IEA; ISO
- Ran (RAN, member RAS oncogene family): enables, ISO
- Snd1 (staphylococcal nuclease and tudor domain containing 1): enables, IEA; ISO
- Xpo5 (exportin 5): enables, ISO
